# FAD biosynthetic process

Organism: Drosophila melanogaster
Source: Gene Ontology annotations
Aspect: biological process
Evidence codes: IBA biological aspect of ancestor; IMP mutant phenotype; ISS sequence or structural similarity

The chemical reactions and pathways resulting in the formation of FAD, the oxidized form of flavin-adenine dinucleotide.

Genes annotated directly (3):
- Flad1 (Flavin adenine dinucleotide synthetase 1): involved in, ISS; IBA
- Rift (Riboflavin transporter): involved in, IMP PMID:29053833
- Flad2 (Flavin adenine dinucleotide synthetase 2): involved in, ISS; IBA

Identifier: GO:0006747
Synonyms: FAD anabolism; FAD biosynthesis; FAD formation; FAD synthesis; oxidized flavin adenine dinucleotide biosynthesis; oxidized flavin adenine dinucleotide biosynthetic process
Parent terms: is a FAD metabolic process; is a flavin adenine dinucleotide biosynthetic process
